Single cell expression cluster 58: Mast cells - Allergic inflammatory responses
Homo sapiens, Human Protein Atlas

Genes (80):
ACER3 ADCYAP1 ADPRH ARHGAP18 ARHGEF6 ARMCX3 ATP6V0A2 BATF BTK C5orf22 CATSPER1 CBFB CD69 CDK15 CMA1 CPA3 CPM CRLF2 CSF1 CTNNBL1 DIP2C EDARADD ENSG00000198211 ENSG00000250644 ESYT1
FAM222B FER FFAR3 GALC GATA2 GCSAML GLOD5 GPR42 GPR65 GRAP2 GSTM5 HDC HPGDS HRH4 HS6ST1 IL33R IL5RA KIAA1549 KIT KLHDC7B LAX1 LEO1 LMNA LTC4S MELTF
MRGPRX2 MS4A2 NDST2 NMT2 NOX3 OR14L1 OR1B1 OR1L8 OR2A4 PIK3R6 PNMT PRKX RAB27B RGS13 RGS2 RHBDD2 SEC22C SLC18A2 SLC24A3 ST8SIA1 TDRD3 TMSB15C TNIK TPSAB1 TPSB2
TPSD1 TTC39B UTS2 VWA5A WASH6P
